Organism: Schizosaccharomyces pombe
Source: Gene Ontology annotations
Aspect: biological process
Evidence codes: EXP inferred from experiment; IBA biological aspect of ancestor; ISO sequence orthology

Genes annotated directly (3):
- hva22: involved in, EXP PMID:37191320
- ice2 (family protein ICE2): involved in, ISO
- SPOM_SPBP4H10.12 (protein with a role in ER insertion of tail-anchored membrane proteins): involved in, ISO

Genes annotated directly: involved in, IBA (4):
scs2, scs22, tcb1, tcb3

Further genes annotated to more specific terms (5):
- yop1 (ER membrane protein DP1/Yop1)
- tts1 (tetra-spanning protein 1)
- lnp1 (protein lunapark)
- rtn1 (reticulon Rtn1)
- sey1 (GTP-binding protein Sey1)

GO term: endoplasmic reticulum membrane organization
A process that is carried out at the cellular level which results in the assembly, arrangement of constituent parts, or disassembly of an endoplasmic reticulum membrane.
Identifier: GO:0090158
Synonyms: endoplasmic reticulum membrane organisation
Parent terms: is a membrane organization; part of endoplasmic reticulum organization
Child terms with annotated genes: endoplasmic reticulum membrane fusion (1); endoplasmic reticulum tubular network membrane organization (5)
